Set: TG(20:2n6/22:6(4Z,7Z,10Z,13Z,16Z,19Z)/20:5(5Z,8Z,11Z,14Z,17Z))
Species: Homo sapiens
Database: Harmonizome dataset HMDB Metabolites of Enzymes
Link: http://www.hmdb.ca/metabolites/HMDB53637
Set type: metabolite
Association: protein-metabolite associations by manual literature curation
Measurement: association by literature curation

Genes (34):
- APOB (apolipoprotein B)
- MTTP (microsomal triglyceride transfer protein)
- DGAT2 (diacylglycerol O-acyltransferase 2)
- APOE (apolipoprotein E)
- CES1 (carboxylesterase 1)
- APOA5 (apolipoprotein A5)
- LIPG (lipase G, endothelial type)
- PNLIPRP1 (pancreatic lipase related protein 1)
- CETP (cholesteryl ester transfer protein)
- LIPC (lipase C, hepatic type)
- PLB1 (phospholipase B1)
- MOGAT3 (monoacylglycerol O-acyltransferase 3)
- CPT1A (carnitine palmitoyltransferase 1A)
- P4HB (prolyl 4-hydroxylase subunit beta)
- APOC3 (apolipoprotein C3)
- DGAT1 (diacylglycerol O-acyltransferase 1)
- LIPA (lipase A, lysosomal acid type)
- PNLIP (pancreatic lipase)
- PNPLA3 (patatin like domain 3, 1-acylglycerol-3-phosphate O-acyltransferase)
- APOA1 (apolipoprotein A1)
- CEL (carboxyl ester lipase)
- CPT2 (carnitine palmitoyltransferase 2)
- CPT1B (carnitine palmitoyltransferase 1B)
- PNPLA4 (patatin like domain 4, phospholipase and triacylglycerol lipase)
- APOA4 (apolipoprotein A4)
- CD36 (CD36 molecule (CD36 blood group))
- PNLIPRP2 (pancreatic lipase related protein 2 (gene/pseudogene))
- MOGAT1 (monoacylglycerol O-acyltransferase 1)
- LIPF (lipase F, gastric type)
- MOGAT2 (monoacylglycerol O-acyltransferase 2)
- SLC27A1 (solute carrier family 27 member 1)
- MGLL (monoglyceride lipase)
- LIPE (lipase E, hormone sensitive type)
- LPL (lipoprotein lipase)
